Organism: Homo sapiens
Source: GenCC gene-disease validity submissions

Genes (1):
- GINS1 (GINS complex subunit 1): limited (autosomal recessive, Ambry Genetics); limited (unknown, Labcorp Genetics (formerly Invitae)) PMID:28414293 PMID:31630891; supportive (autosomal recessive, Orphanet) PMID:28414293; strong (autosomal recessive, PanelApp Australia) PMID:28414293; 1 more

Disease: combined immunodeficiency due to GINS1 deficiency
Identifier: MONDO:0044725
